ZNF200 (zinc finger protein 200)
Homo sapiens, ChEA3 tissue library, circulatory

Content: genes co-expressed with the factor in samples of this tissue

Co-expressed genes (300):
RP11-307A17.2, ZNF891, KIR3DX1, PDE6A, ASPA, ADCY2, MCF2L2, TMEM236, ZNF562, GLB1L3, CTD-2311M21.2, INO80D, ANKRD20A19P, LCN15, TYW5, GADL1, SUZ12P1, HAPSTR1, MDM4, C4BPB, MMS22L, CATSPER2, CCDC30, KIAA0825, UBE3D,
SMAD2, CTCFL, ZNF788P, ATXN3, ZNF546, ZNF493, NIBAN3, PIAS2, SLC14A2, HINFP, HLA-DQA1, ZNF37BP, ARIH1, CHRM5, PTBP2, GARNL3, ZNF440, AGO3, UGT1A1, SAG, ZNF382, SLC27A5, MAPKAPK5, BRWD1, PRDM7,
ADGRF1, NPFFR1, CSMD3, ZNF674, SLC35E3, CA5B, KLRD1, TOGARAM2, ZNF383, STXBP4, SFXN2, GPR83, HSPBAP1, ZNF101, ZNF273, POC1B, ACSM2B, ZNF347, ZNF445, CCDC125, ATAD2B, C15orf40, RP11-455G16.1, ZNF611, CTD-2554C21.2,
FAM221A, SERPINA10, ALG10B, ZBP1, HACE1, GPLD1, RREB1, ZNF224, FAM227A, ZBTB25, WHAMMP3, KCNV1, DELEC1, RPS6KA5, KCNB1, RBM12B, ZNF431, ASB3, TAS2R30, ZBTB20, POU5F2, CYB5R5, ZNF566, LCOR, TNRC6B,
GDAP2, KANSL1L, LHFPL5, AVL9, CHD1, AL023806.1, C2orf81, TRMT9B, SACK1F, ZNF780B, N4BP2, PATL2, C5AR2, STK33, FOXN2, RP11-386I23.1, ZNF426, HELB, ZDHHC15, RP11-74M13.4, RP11-381O7.3, RC3H1, CDKL5, EFCAB6, RP11-484L7.2,
FBXL20, EXOSC6, WFDC1, DLEU1, PAPOLG, GOLGA2P5, DMAC2L, OTULIN, INTS6, ACSBG1, INPP5B, CYB5R4, SCLT1, ZNF529, CD38, BRAF, AKR1B15, ABHD12B, NAPG, LRRTM2, ZNF555, E2F5, GTF2IP7, PCDHA4, TPH2,
SEC14L6, KRABD5, HECA, CNOT2, ANGEL2, RP11-226E21.4, ZNF264, ZNF527, STARD9, ATXN7, B4GALNT2, CROCCP3, ZNF765, SRGAP3, ACSM2A, AC008072.1, IGFL4, BMS1P1, ZNF780A, PFN1P2, ZNF621, ERVW-1, EYS, TRAPPC3L, VNN3P,
CHRNA7, DGKH, MSL2, UBE2Q2P2, MTO1, LINC02898, MTRFR, FBXO24, ZNF714, TIGD1, ARMC8, RGMA, NPAP1, SLC71A3P, ZNF665, ZNF451, OLA1P3, ZNF234, MCM9, ARL17B, OPRD1, CCDC171, UNC80, SLC25A16, CTD-2245F17.3,
SPATA6L, DYNAP, METTL21A, KIAA2012, ZNF250, SLC35A3, ASB4, SLC30A2, NANOG, GPR155, PGBD2, MED17, RP5-1063M23.3, ZNF8, MTHFD2L, ZNF774, ZNF568, ODF2L, UNC13C, FGF13, CNTNAP2, NXNL2, DENND6A, PGBD4, DCHS2,
L2HGDH, PHC3, LRIG2, SMAD4, FAM47E, POU2F1, ZBTB37, MORC3, TTC39B, CCDC7, RP11-308D16.2, PTPN4, SLC60A2, SHPRH, RP11-15J10.8, XRCC2, MUC20, B3GAT1, DYRK1A, ZNF675, TMEM116, RP11-646I6.3, RP11-203I2.2, SLC4A5, KCNA7,
PTEN, PLEKHA5, ZNF850, ZNF506, UBN2, TBL1XR1, SMG1, ZNF670-ZNF695, LCLAT1, N4BP2L2, OPRM1, KYNU, TMC2, RAPGEF6, EPPIN, CFAP92, ZNF708, IKZF3, PTGR3, RP11-453N18.1, CCDC83, TFAP4, ATP6V0A2, SPN, ZNF37A,
KLF8, TCEANC2, C12orf76, EFCAB13, UTS2B, CRLF3, SCAND2P, GPATCH2L, MED13, GALR1, ZNF789, KATNAL2, FNTA, ANKLE1, WTIP, RP11-124L9.2, IYD, ZNF124, CFLAR, SEPTIN14, KAT6A, ZNF141, GOLGA2P11, MGAT4C, DDHD1
